GO term: regulation of phospholipid metabolic process
Species: Gallus gallus
Database: Gene Ontology annotations
Description: Any process that modulates the frequency, rate or extent of phospholipid metabolic process.
Identifier: GO:1903725
Synonyms: regulation of phospholipid metabolism
Parent terms: is a regulation of lipid metabolic process; is a regulation of phosphorus metabolic process
Regulates: regulates phospholipid metabolic process
Child terms with annotated genes: regulation of phosphatidylinositol dephosphorylation (1); regulation of phospholipid catabolic process (2); regulation of phospholipid biosynthetic process (7); regulation of phosphatidylcholine metabolic process (3); regulation of cardiolipin metabolic process (2); negative regulation of phospholipid metabolic process (1); positive regulation of phospholipid metabolic process (8)
Aspect: biological process
Evidence codes: IEA electronic annotation

Genes annotated directly (1):
- GNB3 (G protein subunit beta 3): involved in, IEA

Further genes annotated to more specific terms (13):
- ABCA2 (ATP binding cassette subfamily A member 2)
- SPATA18 (spermatogenesis associated 18)
- ABCA3 (ATP binding cassette subfamily A member 3)
- PHB2 (prohibitin 2)
- PITPNM1 (phosphatidylinositol transfer protein membrane associated 1)
- ACSL3 (acyl-CoA synthetase long chain family member 3)
- CHP1 (calcineurin like EF-hand protein 1)
- PITPNM2 (phosphatidylinositol transfer protein membrane associated 2)
- ENPP7 (ectonucleotide pyrophosphatase/phosphodiesterase 7)
- SCARB1 (scavenger receptor class B member 1)
- DGKH (diacylglycerol kinase eta)
- MTMR2 (myotubularin related protein 2)
- PLCH2 (phospholipase C eta 2)
